Organism: Homo sapiens
Source: LncTarD

Positively regulated targets (1):
- ITGA2 (integrin subunit alpha 2): Urinary bladder cancer, ceRNA(miR-146b-5p), cell proliferation(-);cell migration(-);tumorigenesis(-);AKT/STAT3/NF-kB signaling pathway(-); PMID 34332611

Regulator (lncRNA or gene): Lnc-STYK1-2
